microRNA set: cellular response to cadmium ion (GO:0071276)
Species: Homo sapiens
Database: miEAA, GO Annotations indirect mature

microRNAs (565):
hsa-let-7a-5p, hsa-let-7b-5p, hsa-let-7c-5p, hsa-let-7d-5p, hsa-let-7e-5p, hsa-let-7f-5p, hsa-let-7g-5p, hsa-let-7i-5p, hsa-miR-1-3p, hsa-miR-1-5p, hsa-miR-100-5p, hsa-miR-101-3p, hsa-miR-101-5p, hsa-miR-103a-3p, hsa-miR-105-5p, hsa-miR-106a-3p, hsa-miR-106a-5p, hsa-miR-106b-5p, hsa-miR-107, hsa-miR-10a-5p, hsa-miR-10b-5p, hsa-miR-1178-3p, hsa-miR-1200, hsa-miR-1207-5p, hsa-miR-122-5p,
hsa-miR-1225-3p, hsa-miR-1234-3p, hsa-miR-1238-3p, hsa-miR-1244, hsa-miR-1249-5p, hsa-miR-1255a, hsa-miR-1255b-5p, hsa-miR-125a-3p, hsa-miR-125a-5p, hsa-miR-125b-5p, hsa-miR-126-3p, hsa-miR-126-5p, hsa-miR-1268a, hsa-miR-1268b, hsa-miR-1275, hsa-miR-1277-5p, hsa-miR-128-3p, hsa-miR-129-5p, hsa-miR-1292-3p, hsa-miR-1296-3p, hsa-miR-1299, hsa-miR-1307-3p, hsa-miR-130a-3p, hsa-miR-130b-3p, hsa-miR-130b-5p,
hsa-miR-132-3p, hsa-miR-1321, hsa-miR-133a-3p, hsa-miR-133a-5p, hsa-miR-133b, hsa-miR-1343-3p, hsa-miR-1343-5p, hsa-miR-135a-5p, hsa-miR-137-3p, hsa-miR-138-2-3p, hsa-miR-138-5p, hsa-miR-139-5p, hsa-miR-140-3p, hsa-miR-141-3p, hsa-miR-142-5p, hsa-miR-143-3p, hsa-miR-143-5p, hsa-miR-145-5p, hsa-miR-1468-3p, hsa-miR-146a-5p, hsa-miR-146b-5p, hsa-miR-1470, hsa-miR-149-3p, hsa-miR-149-5p, hsa-miR-154-3p,
hsa-miR-155-5p, hsa-miR-15a-5p, hsa-miR-15b-5p, hsa-miR-16-5p, hsa-miR-17-5p, hsa-miR-181a-5p, hsa-miR-181b-2-3p, hsa-miR-181b-3p, hsa-miR-181b-5p, hsa-miR-184, hsa-miR-185-3p, hsa-miR-185-5p, hsa-miR-187-5p, hsa-miR-188-5p, hsa-miR-18b-3p, hsa-miR-192-3p, hsa-miR-192-5p, hsa-miR-193a-3p, hsa-miR-193b-3p, hsa-miR-194-3p, hsa-miR-195-5p, hsa-miR-196a-5p, hsa-miR-196b-5p, hsa-miR-197-3p, hsa-miR-199a-3p,
hsa-miR-19a-3p, hsa-miR-19a-5p, hsa-miR-19b-1-5p, hsa-miR-19b-2-5p, hsa-miR-19b-3p, hsa-miR-200a-3p, hsa-miR-200b-3p, hsa-miR-200c-3p, hsa-miR-202-3p, hsa-miR-203a-3p, hsa-miR-203a-5p, hsa-miR-204-5p, hsa-miR-205-3p, hsa-miR-206, hsa-miR-20a-5p, hsa-miR-20b-3p, hsa-miR-20b-5p, hsa-miR-21-5p, hsa-miR-211-3p, hsa-miR-211-5p, hsa-miR-2110, hsa-miR-2113, hsa-miR-2115-5p, hsa-miR-214-3p, hsa-miR-215-5p,
hsa-miR-216b-5p, hsa-miR-218-5p, hsa-miR-219a-5p, hsa-miR-22-3p, hsa-miR-221-3p, hsa-miR-222-3p, hsa-miR-223-3p, hsa-miR-23a-3p, hsa-miR-23b-3p, hsa-miR-24-3p, hsa-miR-2681-5p, hsa-miR-26b-5p, hsa-miR-27a-3p, hsa-miR-27a-5p, hsa-miR-27b-3p, hsa-miR-28-5p, hsa-miR-2861, hsa-miR-29a-3p, hsa-miR-29b-3p, hsa-miR-29c-3p, hsa-miR-301a-3p, hsa-miR-301b-3p, hsa-miR-302a-3p, hsa-miR-302a-5p, hsa-miR-302b-3p,
hsa-miR-302c-3p, hsa-miR-302d-3p, hsa-miR-3065-3p, hsa-miR-3074-3p, hsa-miR-30a-3p, hsa-miR-30a-5p, hsa-miR-30b-5p, hsa-miR-30c-5p, hsa-miR-30d-3p, hsa-miR-30d-5p, hsa-miR-30e-3p, hsa-miR-30e-5p, hsa-miR-3135b, hsa-miR-3137, hsa-miR-3150a-3p, hsa-miR-3150b-3p, hsa-miR-3153, hsa-miR-3154, hsa-miR-3157-3p, hsa-miR-3157-5p, hsa-miR-3163, hsa-miR-3175, hsa-miR-3178, hsa-miR-3179, hsa-miR-3183,
hsa-miR-3190-5p, hsa-miR-3191-5p, hsa-miR-320a-3p, hsa-miR-320b, hsa-miR-323b-3p, hsa-miR-326, hsa-miR-329-3p, hsa-miR-330-5p, hsa-miR-335-5p, hsa-miR-338-3p, hsa-miR-33a-5p, hsa-miR-33b-5p, hsa-miR-340-5p, hsa-miR-342-3p, hsa-miR-34a-5p, hsa-miR-3605-5p, hsa-miR-3606-3p, hsa-miR-3609, hsa-miR-3613-3p, hsa-miR-3613-5p, hsa-miR-3614-3p, hsa-miR-3616-5p, hsa-miR-3622a-3p, hsa-miR-3622b-3p, hsa-miR-3622b-5p,
hsa-miR-3652, hsa-miR-365a-3p, hsa-miR-365b-3p, hsa-miR-3662, hsa-miR-3665, hsa-miR-3666, hsa-miR-3680-3p, hsa-miR-3688-3p, hsa-miR-3691-3p, hsa-miR-370-5p, hsa-miR-371b-3p, hsa-miR-371b-5p, hsa-miR-373-5p, hsa-miR-374b-3p, hsa-miR-374b-5p, hsa-miR-374c-5p, hsa-miR-375-3p, hsa-miR-378a-3p, hsa-miR-378b, hsa-miR-378c, hsa-miR-378d, hsa-miR-378e, hsa-miR-378f, hsa-miR-378h, hsa-miR-378i,
hsa-miR-382-3p, hsa-miR-383-3p, hsa-miR-3926, hsa-miR-3927-3p, hsa-miR-3927-5p, hsa-miR-3934-5p, hsa-miR-3936, hsa-miR-3944-5p, hsa-miR-3977, hsa-miR-409-3p, hsa-miR-421, hsa-miR-422a, hsa-miR-423-3p, hsa-miR-4252, hsa-miR-4253, hsa-miR-4261, hsa-miR-4271, hsa-miR-4273, hsa-miR-4276, hsa-miR-4279, hsa-miR-4280, hsa-miR-4282, hsa-miR-4284, hsa-miR-4286, hsa-miR-4287,
hsa-miR-429, hsa-miR-4295, hsa-miR-4297, hsa-miR-4301, hsa-miR-4302, hsa-miR-431-3p, hsa-miR-4324, hsa-miR-4325, hsa-miR-4328, hsa-miR-433-3p, hsa-miR-4420, hsa-miR-4424, hsa-miR-4430, hsa-miR-4433a-3p, hsa-miR-4434, hsa-miR-4438, hsa-miR-4447, hsa-miR-4450, hsa-miR-4458, hsa-miR-4469, hsa-miR-4472, hsa-miR-4474-5p, hsa-miR-4480, hsa-miR-4481, hsa-miR-4482-3p,
hsa-miR-449a, hsa-miR-449b-3p, hsa-miR-4500, hsa-miR-450a-2-3p, hsa-miR-450b-5p, hsa-miR-4510, hsa-miR-4514, hsa-miR-4516, hsa-miR-451a, hsa-miR-4524a-5p, hsa-miR-4524b-5p, hsa-miR-4525, hsa-miR-4530, hsa-miR-4534, hsa-miR-454-3p, hsa-miR-454-5p, hsa-miR-4635, hsa-miR-4638-3p, hsa-miR-4638-5p, hsa-miR-4639-3p, hsa-miR-4640-5p, hsa-miR-4643, hsa-miR-4665-5p, hsa-miR-4667-3p, hsa-miR-4668-3p,
hsa-miR-4675, hsa-miR-4677-3p, hsa-miR-4677-5p, hsa-miR-4679, hsa-miR-4685-3p, hsa-miR-4689, hsa-miR-4691-3p, hsa-miR-4691-5p, hsa-miR-4692, hsa-miR-4695-3p, hsa-miR-4703-3p, hsa-miR-4708-5p, hsa-miR-4716-3p, hsa-miR-4720-3p, hsa-miR-4723-3p, hsa-miR-4723-5p, hsa-miR-4724-5p, hsa-miR-4725-3p, hsa-miR-4726-5p, hsa-miR-4728-5p, hsa-miR-4733-3p, hsa-miR-4736, hsa-miR-4739, hsa-miR-4741, hsa-miR-4742-3p,
hsa-miR-4745-5p, hsa-miR-4756-5p, hsa-miR-4757-3p, hsa-miR-4761-3p, hsa-miR-4763-3p, hsa-miR-4768-3p, hsa-miR-4770, hsa-miR-4775, hsa-miR-4782-5p, hsa-miR-4783-5p, hsa-miR-4784, hsa-miR-4795-3p, hsa-miR-4795-5p, hsa-miR-4796-3p, hsa-miR-4804-3p, hsa-miR-483-5p, hsa-miR-487a-3p, hsa-miR-490-5p, hsa-miR-491-5p, hsa-miR-493-5p, hsa-miR-494-3p, hsa-miR-495-3p, hsa-miR-496, hsa-miR-497-3p, hsa-miR-498-5p,
hsa-miR-499a-3p, hsa-miR-499b-3p, hsa-miR-5000-5p, hsa-miR-5003-5p, hsa-miR-5007-5p, hsa-miR-5010-5p, hsa-miR-503-5p, hsa-miR-504-3p, hsa-miR-507, hsa-miR-5089-3p, hsa-miR-5093, hsa-miR-513a-3p, hsa-miR-513a-5p, hsa-miR-513c-3p, hsa-miR-516a-3p, hsa-miR-516b-3p, hsa-miR-516b-5p, hsa-miR-518c-5p, hsa-miR-5190, hsa-miR-519a-3p, hsa-miR-519b-3p, hsa-miR-519c-3p, hsa-miR-519d-3p, hsa-miR-520b-3p, hsa-miR-520e-3p,
hsa-miR-524-5p, hsa-miR-526b-3p, hsa-miR-542-3p, hsa-miR-542-5p, hsa-miR-543, hsa-miR-544b, hsa-miR-545-3p, hsa-miR-548ah-5p, hsa-miR-548aj-5p, hsa-miR-548aw, hsa-miR-548c-3p, hsa-miR-548f-5p, hsa-miR-548g-5p, hsa-miR-548s, hsa-miR-548v, hsa-miR-548x-5p, hsa-miR-550a-3p, hsa-miR-552-3p, hsa-miR-555, hsa-miR-557, hsa-miR-5581-3p, hsa-miR-5581-5p, hsa-miR-5585-3p, hsa-miR-5586-5p, hsa-miR-5590-3p,
hsa-miR-5681a, hsa-miR-5693, hsa-miR-5698, hsa-miR-5700, hsa-miR-5703, hsa-miR-5706, hsa-miR-573, hsa-miR-574-3p, hsa-miR-584-5p, hsa-miR-585-3p, hsa-miR-590-3p, hsa-miR-603, hsa-miR-6076, hsa-miR-6077, hsa-miR-6085, hsa-miR-6088, hsa-miR-6127, hsa-miR-6128, hsa-miR-6129, hsa-miR-6130, hsa-miR-6133, hsa-miR-616-5p, hsa-miR-619-5p, hsa-miR-624-5p, hsa-miR-625-3p,
hsa-miR-625-5p, hsa-miR-627-5p, hsa-miR-633, hsa-miR-637, hsa-miR-6499-3p, hsa-miR-6503-3p, hsa-miR-6504-3p, hsa-miR-6508-3p, hsa-miR-6512-3p, hsa-miR-6514-5p, hsa-miR-654-3p, hsa-miR-655-3p, hsa-miR-657, hsa-miR-660-3p, hsa-miR-664a-3p, hsa-miR-668-3p, hsa-miR-670-3p, hsa-miR-6720-5p, hsa-miR-6731-5p, hsa-miR-6733-3p, hsa-miR-6733-5p, hsa-miR-6734-3p, hsa-miR-6739-3p, hsa-miR-6739-5p, hsa-miR-6741-3p,
hsa-miR-6742-3p, hsa-miR-6749-3p, hsa-miR-6756-5p, hsa-miR-6757-3p, hsa-miR-6757-5p, hsa-miR-6763-5p, hsa-miR-6764-3p, hsa-miR-6765-3p, hsa-miR-6766-5p, hsa-miR-6769b-3p, hsa-miR-6770-5p, hsa-miR-6773-3p, hsa-miR-6777-3p, hsa-miR-6780b-5p, hsa-miR-6782-5p, hsa-miR-6783-3p, hsa-miR-6785-5p, hsa-miR-6786-3p, hsa-miR-6789-3p, hsa-miR-6791-3p, hsa-miR-6792-3p, hsa-miR-6794-3p, hsa-miR-6794-5p, hsa-miR-6795-5p, hsa-miR-6797-3p,
hsa-miR-6797-5p, hsa-miR-6804-5p, hsa-miR-6808-3p, hsa-miR-6810-5p, hsa-miR-6812-3p, hsa-miR-6813-5p, hsa-miR-6816-3p, hsa-miR-6817-3p, hsa-miR-6824-3p, hsa-miR-6825-5p, hsa-miR-6829-3p, hsa-miR-6831-5p, hsa-miR-6845-3p, hsa-miR-6846-3p, hsa-miR-6849-3p, hsa-miR-6852-5p, hsa-miR-6853-5p, hsa-miR-6854-3p, hsa-miR-6857-5p, hsa-miR-6858-5p, hsa-miR-6859-3p, hsa-miR-6861-5p, hsa-miR-6862-5p, hsa-miR-6866-3p, hsa-miR-6867-3p,
hsa-miR-6868-5p, hsa-miR-6869-5p, hsa-miR-6870-5p, hsa-miR-6872-3p, hsa-miR-6873-3p, hsa-miR-6873-5p, hsa-miR-6878-5p, hsa-miR-6883-3p, hsa-miR-6883-5p, hsa-miR-6885-3p, hsa-miR-6887-5p, hsa-miR-6888-5p, hsa-miR-6894-5p, hsa-miR-7-1-3p, hsa-miR-7-5p, hsa-miR-708-5p, hsa-miR-7107-5p, hsa-miR-7110-3p, hsa-miR-7111-3p, hsa-miR-7111-5p, hsa-miR-7113-3p, hsa-miR-7150, hsa-miR-7151-3p, hsa-miR-7154-5p, hsa-miR-7156-5p,
hsa-miR-7159-3p, hsa-miR-7162-5p, hsa-miR-744-3p, hsa-miR-7515, hsa-miR-764, hsa-miR-766-3p, hsa-miR-769-5p, hsa-miR-770-5p, hsa-miR-7703, hsa-miR-7845-5p, hsa-miR-7973, hsa-miR-7977, hsa-miR-8055, hsa-miR-8060, hsa-miR-8068, hsa-miR-8076, hsa-miR-8080, hsa-miR-8081, hsa-miR-8082, hsa-miR-8083, hsa-miR-8084, hsa-miR-8085, hsa-miR-875-3p, hsa-miR-875-5p, hsa-miR-877-3p,
hsa-miR-877-5p, hsa-miR-888-5p, hsa-miR-892b, hsa-miR-9-3p, hsa-miR-9-5p, hsa-miR-92a-2-5p, hsa-miR-92a-3p, hsa-miR-92b-3p, hsa-miR-93-5p, hsa-miR-937-5p, hsa-miR-939-3p, hsa-miR-939-5p, hsa-miR-942-3p, hsa-miR-98-5p, hsa-miR-99a-5p
